# ATG7

Organism: Homo sapiens
Source: Enrichr library BioPlex 2017
Set type: proteins that physically interact with the named protein or belong to its complex
Resource: http://bioplex.hms.harvard.edu/

Genes (18):
- TRIP6 (thyroid hormone receptor interactor 6)
- MICU2 (mitochondrial calcium uptake 2)
- ARHGAP25 (Rho GTPase activating protein 25)
- KCNJ5 (potassium inwardly rectifying channel subfamily J member 5)
- RWDD2A (RWD domain containing 2A)
- GFER (growth factor, augmenter of liver regeneration)
- ATG3 (autophagy related 3)
- ATG10 (autophagy related 10)
- LGMN (legumain)
- KIAA0930 (KIAA0930)
- FKBP5 (FKBP prolyl isomerase 5)
- NAA40 (N-alpha-acetyltransferase 40, NatD catalytic subunit)
- ATP23 (ATP23 metallopeptidase and ATP synthase assembly factor homolog)
- DNLZ (DNL-type zinc finger)
- STXBP6 (syntaxin binding protein 6)
- TXLNB (taxilin beta)
- RIPK1 (receptor interacting serine/threonine kinase 1)
- KHDRBS2 (KH RNA binding domain containing, signal transduction associated 2)
